# positive regulation of epidermis development

Organism: Sus scrofa
Source: Gene Ontology annotations
Aspect: biological process
Evidence codes: IEA electronic annotation

Any process that activates or increases the frequency, rate or extent of epidermis development.

Genes annotated directly (2):
- KRT2 (keratin 2): involved in, IEA
- TMEM79 (transmembrane protein 79): involved in, IEA

Further genes annotated to more specific terms (19):
ALOX15B DSG1 DSP ETV4 FOXC1 KDF1 MACROH2A2 MED1 METTL1 NCOA3 NUMA1 PKP1 PRKCH SFRP4 SULT2B1 TRIM16 VDR ZBED2 ZDHHC18

Identifier: GO:0045684
Synonyms: positive regulation of epidermal development; up regulation of epidermis development; up-regulation of epidermis development; upregulation of epidermis development
Parent terms: is a regulation of epidermis development; is a positive regulation of developmental process
Regulates: positively regulates epidermis development
Child terms with annotated genes: positive regulation of epidermal cell differentiation (19)
